GO term: glyoxal catabolic process
Species: Rattus norvegicus
Database: Gene Ontology annotations
Description: The chemical reactions and pathways resulting in the breakdown of glyoxal.
Identifier: GO:1903190
Synonyms: glyoxal breakdown; glyoxal catabolism; glyoxal degradation
Parent terms: is a aldehyde catabolic process; is a glyoxal metabolic process
Aspect: biological process
Evidence codes: IEA electronic annotation

Genes annotated directly (1):
- Park7 (Parkinsonism associated deglycase): involved in, IEA
